Organism: Pseudomonas aeruginosa PAO1
Source: Gene Ontology annotations
Aspect: molecular function
Evidence codes: IBA biological aspect of ancestor

Genes annotated directly (2):
- PA2352 (glycerophosphoryl diester phosphodiesterase): enables, IBA
- PA2990 (phosphodiesterase): enables, IBA

GO term: glycerophosphoinositol glycerophosphodiesterase activity
Catalysis of the reaction: 1-(sn-glycero-3-phospho)-1D-myo-inositol + H2O = sn-glycerol 3-phosphate + myo-inositol + H+.
Identifier: GO:0047395
Parent terms: is a phosphoric diester hydrolase activity
